Organism: Homo sapiens
Source: Enrichr library PheWeb 2019
Set type: genes mapped to variants associated with a trait
Resource: http://pheweb.sph.umich.edu/

Genes (36):
PCLO, COL22A1, NR3C2, LYRM2, TENM2, LRATD2, GPR75-ASB3, PCDH7, PDE4DIP, HIP1, PDE4D, C1QTNF9, SHLD1, THRB, FZD10, LINC03041, RBMS3, AUTS2, NIN, TMEM250, RP11-307N16.6, INTU, POU5F1B, ZNF32, MDN1,
LHX3, PPA2, HSPA4, HIVEP2, AL359736.1, ANKRD6, BACH2, CXXC4, SLC38A1, ELOVL7, SEMA3E

Gene set: Cancer of prostate
